Organism: Bos taurus
Source: Gene Ontology annotations
Aspect: biological process
Evidence codes: IBA biological aspect of ancestor; IEA electronic annotation; ISS sequence or structural similarity

Genes annotated directly (3):
- SLC25A29 (solute carrier family 25 member 29): involved in, ISS; IEA
- SLC66A1 (solute carrier family 66 member 1): involved in, IBA
- TMEM44 (transmembrane protein 44): involved in, IBA

Genes annotated directly: involved in, IEA (8):
LOC525820, SLC7A2, LOC504861, SLC7A7, SLC38A9, SLC7A6, SLC7A1, MGC138914

Further genes annotated to more specific terms (3):
- SLC7A3 (solute carrier family 7 member 3)
- SLC22A2 (solute carrier family 22 member 2)
- SLC47A1 (solute carrier family 47 member 1)

GO term: L-arginine transmembrane transport
The directed movement of L-arginine across a membrane.
Identifier: GO:1903826
Parent terms: is a L-alpha-amino acid transmembrane transport; is a basic amino acid transmembrane transport
Child terms with annotated genes: L-arginine import across plasma membrane (4)
